Organism: Caenorhabditis elegans
Source: Alliance of Genome Resources curated wild-type expression

Genes expressed here (3):
- fkh-2 (Forkhead box protein fkh-2): (Nematoda Life Stage, in situ reporter) PMID:11044397
- hlh-1 (Myoblast determination protein 1 homolog): (Nematoda Life Stage, RNA in situ) PMID:7607073
- pha-1 (F-box domain-containing protein;FTH domain-containing protein): (Nematoda Life Stage, in situ reporter) PMID:7607088

Structure: Dapppp
Embryonic cell of pedigree Dapppp.
Identifier: WBbt:0006297
Parent terms: is a body wall muscle cell from D lineage; is a embryonic cell; is a DML muscle
